PTPN1
Homo sapiens, Harmonizome dataset DEPOD Substrates of Phosphatases

protein tyrosine phosphatase, non-receptor type 1. The protein encoded by this gene is the founding member of the protein tyrosine phosphatase (PTP) family, which was isolated and identified based on its enzymatic activity and amino acid sequence. PTPs catalyze the hydrolysis of the phosphate monoesters specifically on tyrosine residues. Members of the PTP family share a highly conserved catalytic motif, which is essential for the catalytic activity. PTPs are known to be signaling molecules that regulate a variety of cellular processes including cell growth, differentiation, mitotic cycle, and oncogenic transformation. This PTP has been shown to act as a negative regulator of insulin signaling by dephosphorylating the phosphotryosine residues of insulin receptor kinase. This PTP was also reported to dephosphorylate epidermal growth factor receptor kinase, as well as JAK2 and TYK2 kinases, which implicated the role of this PTP in cell growth control, and cell response to interferon stimulation. Two transcript variants encoding different isoforms have been found for this gene. [provided by RefSeq, Jul 2013] (NCBI Entrez Gene Database, 5770)

Link: http://www.koehn.embl.de/depod/showp.php?gene=PTPN1
Set type: phosphatase
Association: substrate-phosphatase associations from curation of literature and protein informatics databases
Measurement: association by data aggregation

Genes (37):
GAB1, TYK2, NSF, EPOR, JAK2, PLCG1, ACTN1, CTNNB1, EPHA3, PTPN11, GSK3B, PDGFRB, STAT5B, TRPV6, EGFR, STAT5A, LAT, IRS1, ESR1, CRK, DOK1, CAV1, CTTN, STAT6, INSR,
PTPN1, SRC, STAM2, BCAR1, MET, NFKBIA, PTK2, IGF1R, STAT3, GHR, RAF1, PTPN6
